TFE3 (transcription factor binding to IGHM enhancer 3)
Homo sapiens, ChEA3 tissue library, prostate

Content: genes co-expressed with the factor in samples of this tissue

Co-expressed genes (300):
IKBKG, RELA, TMEM184B, MINK1, ATXN2L, MED15, MYH9, NIBAN2, HGS, TBC1D25, NFE2L1, PNPLA2, CDC42EP1, SH3GL1, BCL9L, WBP2, RUSC2, TESK1, PPP6R1, RNF10, RAB11B, TICAM1, ARAF, TMEM259, NR1H2,
CMIP, REXO1, CDK9, AP2A1, RARA, ZNF574, MAFG, GIPC1, GSK3A, UBA1, CNOT3, ZYX, RELB, OTUD5, SCAF1, TNIP1, WFS1, MAPK7, BAG6, ZDHHC7, ZNF319, FLII, SETD1A, NFKB2, PXN,
PRKACA, CDC42EP4, CYB5R3, WDR1, STARD3, RIC8A, DAPK3, SYDE1, MGAT4B, PCNX3, ZFAND3, ACTN4, NPLOC4, SBNO2, CHMP4B, AMOTL2, GNA11, CIZ1, FBXW5, BCAR1, DCAF15, PPARD, G6PD, SLC10A3, INTS1,
C11orf68, PCIF1, CDC37, RAB11FIP5, PFKP, MED25, LZTR1, ARHGEF18, RAPGEF1, CAPN1, TNFRSF1A, DCTN1, GNA12, PLD2, ARHGDIA, CHMP1A, PIGT, TAP2, ZER1, BCL2L1, TPD52L2, CSNK1E, CEP170B, LSR, CTDP1,
FIZ1, RNH1, LMF2, FBRS, FZR1, INF2, POLG, DHX38, ZNF219, PDXK, SP2, VAT1, UBC, ATG2A, RAVER1, FPGS, NCLN, UPF1, RHOG, MAP1S, GPR137, SBF1, SHKBP1, RAB15, TM9SF4,
TLN1, TRAF3, GTPBP6, DAP, CARD19, TRIP10, ABR, CTDNEP1, CAVIN1, ZNF865, SLC1A5, USP11, RANBP3, BTBD2, JOSD1, ZNF579, TRIM47, DGCR2, SKIC2, GLIS2, MBOAT7, MAP2K2, MIGA2, CCDC120, SCAMP2,
PLXNB2, XXBAC-BPG246D15.9, RFNG, MAF1, PRR14, ATP13A1, ZNF768, CPNE1, RHBDF2, TUBGCP2, ARMC7, RAB35, MAFK, CCDC97, ZNF598, MYO1C, MRTFA, PTPN23, R3HDM4, LRFN3, ZDHHC8, EMD, ARHGAP45, PRKCSH, PPP2R5B,
CEBPB, TRAF2, DDA1, EDC4, IDH3G, AGPAT1, HMGA1, AGPAT2, CSNK1G2, TSPAN4, RTL8C, MICALL1, ARRDC1, ACD, BAG3, PPAN-P2RY11, EEIG1, PHF19, AKAP17A, ZNF628, SUPT5H, IRAK1, PLIN3, POLRMT, ZMIZ2,
NDOR1, LLGL1, CACTIN, KIF1C, PKM, FSTL3, SEMA4B, FBXL12, PPP1R18, VAC14, RP11-162P23.2, SLC38A12, RBCK1, PLEC, LASP1, PPP1R26, TGFB1, TRAPPC14, RAB34, AGAP3, TAF6, SLC75A1, TBC1D17, DPP9, ALDOA,
FHOD1, MAP3K11, ADGRE5, TRIM26, DEDD2, GYS1, UNC119, HCFC1, STXBP1, UBTD1, RIPOR1, EPHA2, ZNF335, PIEZO1, RBM42, GGA3, VPS18, HM13, MANBAL, ELF4, TRIM8, RNF4, SLC39A13, PIP5K1C, EVPL,
TMEM63B, PXDC1, STRN4, MAP3K10, MTCL1, SLC12A7, DHX16, GLI4, CHERP, PLD3, ZFYVE27, CTTN, TRADD, ZC3H3, CHPF2, MBD1, LPCAT4, USP20, RHBDF1, ELL, PSMF1, TYK2, GTF2F1, RRAS, SHB,
MFSD12, CSNK1D, KDM5C, DHX37, GPC1, PROSER2, LEMD2, PNPLA6, APBB1, ZNF358, TUBG2, NOB1, NSFL1C, RPTOR, RGS19, TMEM214, CD151, EHD4, NTN1, WNT7B, CDC42BPB, CENPT, SART1, EVI5L, SPINDOC
